Transcription factor: sc (scute)
Organism: Drosophila melanogaster
Source: TFLink, small-scale evidence

Targets (9):
- sca (scabrous): chromatin immunoprecipitation assay,electrophoretic mobility shift assay [GTRD,REDfly]; PMID 7958878, 27924024, 20965965
- neur (neuralized): electrophoretic mobility shift assay [REDfly]; PMID 20965965, 30028887
- E(spl)m7-HLH (Enhancer of split m7, helix-loop-helix): electrophoretic mobility shift assay [REDfly]; PMID 7958878, 20965965
- sc (scute): electrophoretic mobility shift assay [REDfly]; PMID 20965965, 9649507
- Brd (Bearded): electrophoretic mobility shift assay [REDfly]; PMID 7958878, 20965965; electrophoretic mobility shift assay [REDfly]; PMID 7958878, 20965965
- ac (achaete): electrophoretic mobility shift assay [REDfly]; PMID 20965965, 1764999
- ase (asense): electrophoretic mobility shift assay [REDfly]; PMID 8565819, 8324823, 20965965
- E(spl)m8-HLH (Enhancer of split m8, helix-loop-helix): electrophoretic mobility shift assay [REDfly]; PMID 7958878, 20965965
- sens (senseless): electrophoretic mobility shift assay [REDfly]; PMID 14665671, 20965965
